Gene list: abnormal placental size
Species: Homo sapiens
Database: Harmonizome dataset HPO Gene-Disease Associations
Description: A deviation from normal size of the placenta. (Human Phenotype Ontology, HP_0012767)
Link: http://compbio.charite.de/hpoweb/showterm?id=HP:0012767
Set type: phenotype
Association: gene-phenotype associations by mapping disease genes to disease phenotypes
Measurement: association by data aggregation

Genes (7):
- RAPSN (receptor associated protein of the synapse)
- ZMPSTE24 (zinc metallopeptidase STE24)
- DOK7 (docking protein 7)
- PHGDH (phosphoglycerate dehydrogenase)
- SKIC3 (SKI3 subunit of superkiller complex)
- MKS1 (MKS transition zone complex subunit 1)
- LMNA (lamin A/C)
